# Aldosterone

Organism: Homo sapiens
Source: Harmonizome dataset DrugBank Drug Targets
Set type: drug
Association: protein-drug associations by manual literature curation
Measurement: association by literature curation

A pregnane-based steroidal hormone produced by the outer-section (zona glomerulosa) of the adrenal cortex in the adrenal gland, and acts on the distal tubules and collecting ducts of the kidney to cause the conservation of sodium, secretion of potassium, increased water retention, and increased blood pressure. The overall effect of aldosterone is to increase reabsorption of ions and water in the kidney. (Chemical Entities of Biological Interest Ontology, CHEBI_27584)

Genes (6):
- SLCO1A2 (solute carrier organic anion transporter family member 1A2)
- SLC22A5 (solute carrier family 22 member 5)
- CYP11B2 (cytochrome P450 family 11 subfamily B member 2)
- CYP11B1 (cytochrome P450 family 11 subfamily B member 1)
- CYP17A1 (cytochrome P450 family 17 subfamily A member 1)
- NR3C2 (nuclear receptor subfamily 3 group C member 2)

Link: http://www.drugbank.ca/drugs/DB04630
